GO term: cGMP-dependent protein kinase activity
Species: Macaca mulatta
Database: Gene Ontology annotations
Description: cGMP dependent catalysis of the reaction: ATP + a protein = ADP + a phosphoprotein.
Identifier: GO:0004692
Parent terms: is a cyclic nucleotide-dependent protein kinase activity
Aspect: molecular function
Evidence codes: IEA electronic annotation

Genes annotated directly (2):
- PRKG1 (protein kinase cGMP-dependent 1): enables, IEA
- PRKG2 (protein kinase cGMP-dependent 2): enables, IEA
